# transcription by RNA polymerase I

Organism: Caenorhabditis elegans
Source: Gene Ontology annotations
Aspect: biological process
Evidence codes: IBA biological aspect of ancestor; IEA electronic annotation

The synthesis of RNA from a DNA template by RNA polymerase I (RNAP I), originating at an RNAP I promoter.

Genes annotated directly (2):
- rpb-10 (DNA-directed RNA polymerases I, II, and III subunit RPABC5): involved in, IBA
- rpb-6 (putative DNA-directed RNA polymerases I, II, and III subunit RPABC2): involved in, IBA

Genes annotated directly: involved in, IEA (4):
F23H11.2 T24G10.2 tif-1A Y48E1B.3

Further genes annotated to more specific terms (10):
dao-5, rpac-19, rpac-40, rpb-12, rpb-5, rpb-8, rpoa-1, rpoa-12, rpoa-2, rpoa-49

Identifier: GO:0006360
Synonyms: transcription from Pol I promoter; transcription from RNA polymerase I promoter
Parent terms: is a DNA-templated transcription
Child terms with annotated genes: transcription initiation at RNA polymerase I promoter (14); transcription elongation by RNA polymerase I (11); termination of RNA polymerase I transcription (11); nucleolar large rRNA transcription by RNA polymerase I (13)
